microRNA set: C7orf69
Species: Homo sapiens
Database: miEAA, miRTarBase mature

microRNAs (1):
hsa-miR-335-5p
